# GO0003840 gamma glutamyltransferase activity

Organism: Homo sapiens
Source: miEAA, miRWalk GO mature

microRNAs (3):
hsa-miR-331-3p, hsa-miR-346, hsa-miR-335-5p
